Organism: Homo sapiens
Source: Alliance of Genome Resources disease annotations
Evidence codes: IAGP association of genotype and phenotype

Associated genes (1):
- IKZF2 (IKAROS family zinc finger 2): implicated, IAGP

Disease: immunodysregulation with variable immunodeficiency and autoimmunity
An immune system disease characterized by variable manifestations ranging from immunodeficiency, including recurrent respiratory infections and chronic fungal or viral infections often associated with lymphopenia and hypogammaglobulinemia, to features of a primary immune regulatory disorder, including autoimmunity, autoinflammation, lymphoproliferation, systemic lupus erythematosus, and EBV-associated hemophagocytic lymphohistiocytosis, that has material basis in putative loss-of-function mutation in the IKZF2 gene on chromosome 2q34.
Identifier: DOID:0070797
Synonyms: IMDIA; immunodysregulation with variable immunodeficiency and autoimmunity
Parent terms: is a autosomal dominant disease; is a autosomal recessive disease; is a immune system disease
